Organism: Homo sapiens
Source: DisGeNET, curated associations
Class: Neoplastic Process

Associated genes (7):
- NRAS (NRAS proto-oncogene, GTPase): score 0.51; CGI, CTD; 1 papers
- EGFR (epidermal growth factor receptor): score 0.40; CTD; 1 papers
- TYMS (thymidylate synthetase): score 0.40; CTD; 1 papers
- APC (APC regulator of Wnt signaling pathway): score 0.37; CTD; 2 papers
- CDKN1B (cyclin dependent kinase inhibitor 1B): score 0.33; CTD; 1 papers
- MCC (MCC regulator of Wnt signaling pathway): score 0.30; CTD; 1 papers
- MUC2 (mucin 2, oligomeric mucus/gel-forming): score 0.30; CTD; 1 papers

Disease: Rectal Carcinoma
UMLS: C0007113
